# somatic muscle cell of prothorax

Organism: Drosophila melanogaster
Source: Alliance of Genome Resources curated wild-type expression

Any muscle cell (FBbt:00005074) that is part of some somatic muscle of prothorax (FBbt:00058856).

Genes expressed here (1):
- Sh (Shaker): (adult stage, in situ reporter) PMID:14689489

Further genes annotated to more specific terms (7):
Csp dlg1 dsx Fas2 GluRIIA Pak Syt1

Identifier: FBbt:00003334
Synonyms: skeletal muscle cell of prothorax
Parent terms: is a adult somatic muscle cell of thorax; part of somatic muscle of prothorax
Child terms with annotated genes: prothoracic sternal muscle cell (7); muscle cell of adult prothoracic leg muscle (8); prothoracic ventral eclosion muscle cell (1)
